utilization of carbon source: decreased ((S)-lactate)
Saccharomyces cerevisiae S288C, Saccharomyces Genome Database phenotype annotations

Parent terms: is a utilization of carbon source: decreased

Genes whose perturbation gives this phenotype (1):
- PET9 (ADP/ATP carrier protein PET9): null, homozygous diploid PMID:4232013
